Organism: Canis lupus familiaris
Source: Gene Ontology annotations
Aspect: biological process
Evidence codes: IEA electronic annotation; ISS sequence or structural similarity

Genes annotated directly (2):
- LEP (leptin): involved in, IEA; ISS
- NOS2 (nitric oxide synthase 2): involved in, IEA; ISS

GO term: prostaglandin secretion
The regulated release of a prostaglandin, any of a group of biologically active metabolites which contain a cyclopentane ring, from a cell or a tissue.
Identifier: GO:0032310
Parent terms: is a prostaglandin transport; is a signal release; is a icosanoid secretion; is a lipid export from cell
